Granulosa cell, Fetal gonad
Homo sapiens, CellMarker 2.0

Cell Ontology: CL:0000501
Papers: Single-Cell RNA-Seq Analysis Maps Development of Human Germline Cells and Gonadal Niche Interactions. Cell stem cell 2017 (PMID 28457750)
Tissue: Fetal gonad
Condition: normal

Marker genes (196):
- RPL31 (ribosomal protein L31): single-cell sequencing (PMID 28457750)
- CHI3L1: single-cell sequencing (PMID 28457750)
- PNMA1: single-cell sequencing (PMID 28457750)
- APOBEC3C (apolipoprotein B mRNA editing enzyme catalytic subunit 3C): single-cell sequencing (PMID 28457750)
- MT1F: single-cell sequencing (PMID 28457750)
- ITM2B: single-cell sequencing (PMID 28457750)
- SPRY1: single-cell sequencing (PMID 28457750)
- MT1L: single-cell sequencing (PMID 28457750)
- MYG1 (MYG1 exonuclease): reported as C12orf10; single-cell sequencing (PMID 28457750)
- PRAF2: single-cell sequencing (PMID 28457750)
- NME4: single-cell sequencing (PMID 28457750)
- SYNE2 (spectrin repeat containing nuclear envelope protein 2): single-cell sequencing (PMID 28457750)
- TFRC: single-cell sequencing (PMID 28457750)
- LDHA: single-cell sequencing (PMID 28457750)
- RPP25: single-cell sequencing (PMID 28457750)
- EMP3: single-cell sequencing (PMID 28457750)
- HILPDA: single-cell sequencing (PMID 28457750)
- LOC100129940: single-cell sequencing (PMID 28457750)
- KRT17: single-cell sequencing (PMID 28457750)
- ZNF581: single-cell sequencing (PMID 28457750)
- TMEM176B: single-cell sequencing (PMID 28457750)
- SKP2: single-cell sequencing (PMID 28457750)
- COL1A2: single-cell sequencing (PMID 28457750)
- AEBP1: single-cell sequencing (PMID 28457750)
- OPA3 (outer mitochondrial membrane lipid metabolism regulator OPA3): single-cell sequencing (PMID 28457750)
- ZDHHC8BP: single-cell sequencing (PMID 28457750)
- ENO2: single-cell sequencing (PMID 28457750)
- HLA-DRB1: single-cell sequencing (PMID 28457750)
- CRABP2: single-cell sequencing (PMID 28457750)
- ADI1: single-cell sequencing (PMID 28457750)
- NICOL1: single-cell sequencing (PMID 28457750)
- RPL34: single-cell sequencing (PMID 28457750)
- MTRNR2L8: single-cell sequencing (PMID 28457750)
- POLE3: single-cell sequencing (PMID 28457750)
- SEMA5A (semaphorin 5A): single-cell sequencing (PMID 28457750)
- MCM4: single-cell sequencing (PMID 28457750)
- IFITM2: single-cell sequencing (PMID 28457750)
- HBD: single-cell sequencing (PMID 28457750)
- PDGFRA: single-cell sequencing (PMID 28457750)
- GNG2: single-cell sequencing (PMID 28457750)
- MTRNR2L2: single-cell sequencing (PMID 28457750)
- ZGLP1: single-cell sequencing (PMID 28457750)
- RNF214: single-cell sequencing (PMID 28457750)
- LRRN3: single-cell sequencing (PMID 28457750)
- ISOC1: single-cell sequencing (PMID 28457750)
- RASL11B: single-cell sequencing (PMID 28457750)
- LAPTM5: single-cell sequencing (PMID 28457750)
- RHOG: single-cell sequencing (PMID 28457750)
- TMEM132C: single-cell sequencing (PMID 28457750)
- ZNF217: single-cell sequencing (PMID 28457750)
- WDR46: single-cell sequencing (PMID 28457750)
- UBA52: single-cell sequencing (PMID 28457750)
- RPL26: single-cell sequencing (PMID 28457750)
- OSMR: single-cell sequencing (PMID 28457750)
- TET1: single-cell sequencing (PMID 28457750)
- HORMAD1: single-cell sequencing (PMID 28457750)
- HNRNPM: single-cell sequencing (PMID 28457750)
- CDKN1C: single-cell sequencing (PMID 28457750)
- FXYD5: single-cell sequencing (PMID 28457750)
- EPB41L4A-AS1 (EPB41L4A antisense RNA 1): single-cell sequencing (PMID 28457750)
- AP1S3: single-cell sequencing (PMID 28457750)
- BIRC3: single-cell sequencing (PMID 28457750)
- HINT1: single-cell sequencing (PMID 28457750)
- SLC35F2: single-cell sequencing (PMID 28457750)
- MFAP2: single-cell sequencing (PMID 28457750)
- SNHG17: single-cell sequencing (PMID 28457750)
- TMEM50A: single-cell sequencing (PMID 28457750)
- PLAGL1 (PLAG1 like zinc finger 1): single-cell sequencing (PMID 28457750)
- RIPOR3: reported as FAM65C; single-cell sequencing (PMID 28457750)
- CYP19A1: single-cell sequencing (PMID 28457750)
- EIF5A: single-cell sequencing (PMID 28457750)
- CEBPD: single-cell sequencing (PMID 28457750)
- RPS27A (ribosomal protein S27a): single-cell sequencing (PMID 28457750)
- MT2A: single-cell sequencing (PMID 28457750)
- ISYNA1: single-cell sequencing (PMID 28457750)
- BCL3: single-cell sequencing (PMID 28457750)
- ZNF436: single-cell sequencing (PMID 28457750)
- CROCCP2: single-cell sequencing (PMID 28457750)
- RPS14: single-cell sequencing (PMID 28457750)
- TMSB15A: single-cell sequencing (PMID 28457750)
- HMGN2: single-cell sequencing (PMID 28457750)
- SPINT2: single-cell sequencing (PMID 28457750)
- ZFYVE21: single-cell sequencing (PMID 28457750)
- RPL12 (ribosomal protein L12): single-cell sequencing (PMID 28457750)
- ZBTB20: single-cell sequencing (PMID 28457750)
- SPP1: single-cell sequencing (PMID 28457750)
- CCNG1: single-cell sequencing (PMID 28457750)
- SRGN: single-cell sequencing (PMID 28457750)
- MMP2: single-cell sequencing (PMID 28457750)
- VCAN: single-cell sequencing (PMID 28457750)
- GSTT1: single-cell sequencing (PMID 28457750)
- ALDH1A1: single-cell sequencing (PMID 28457750)
- HMGA2: single-cell sequencing (PMID 28457750)
- CCDC152: single-cell sequencing (PMID 28457750)
- CXCL10: single-cell sequencing (PMID 28457750)
- PSMD9: single-cell sequencing (PMID 28457750)
- DIPK2A: reported as C3orf58; single-cell sequencing (PMID 28457750)
- PLAG1: single-cell sequencing (PMID 28457750)
- MT1A: single-cell sequencing (PMID 28457750)
- TAC1: single-cell sequencing (PMID 28457750)
- ICAM1: single-cell sequencing (PMID 28457750)
- COPE: single-cell sequencing (PMID 28457750)
- MTFP1: single-cell sequencing (PMID 28457750)
- HLA-DRA: single-cell sequencing (PMID 28457750)
- STRA6: single-cell sequencing (PMID 28457750)
- COL1A1: single-cell sequencing (PMID 28457750)
- PTMA: single-cell sequencing (PMID 28457750)
- ARHGAP29: single-cell sequencing (PMID 28457750)
- PGK1 (phosphoglycerate kinase 1): single-cell sequencing (PMID 28457750)
- MFAP4: single-cell sequencing (PMID 28457750)
- PCNA: single-cell sequencing (PMID 28457750)
- ATP2B1: single-cell sequencing (PMID 28457750)
- GTSF1: single-cell sequencing (PMID 28457750)
- IFI6: single-cell sequencing (PMID 28457750)
- NUPR1: single-cell sequencing (PMID 28457750)
- RPP25L: single-cell sequencing (PMID 28457750)
- GOLT1B: single-cell sequencing (PMID 28457750)
- FABP5: single-cell sequencing (PMID 28457750)
- C1S: single-cell sequencing (PMID 28457750)
- C1R: single-cell sequencing (PMID 28457750)
- RND3: single-cell sequencing (PMID 28457750)
- HMGB3: single-cell sequencing (PMID 28457750)
- NFKB1 (nuclear factor kappa B subunit 1): single-cell sequencing (PMID 28457750)
- HLA-DRB5: single-cell sequencing (PMID 28457750)
- IGF2BP2: single-cell sequencing (PMID 28457750)
- DHRS13: single-cell sequencing (PMID 28457750)
- LINC00467: single-cell sequencing (PMID 28457750)
- TSC22D3: single-cell sequencing (PMID 28457750)
- RELB: single-cell sequencing (PMID 28457750)
- CD14: single-cell sequencing (PMID 28457750)
- FSTL3: single-cell sequencing (PMID 28457750)
- NR2F2: single-cell sequencing (PMID 28457750)
- FLOT2: single-cell sequencing (PMID 28457750)
- MEIS1: single-cell sequencing (PMID 28457750)
- H2AC8: reported as HIST1H2AE; single-cell sequencing (PMID 28457750)
- GOLT1A: single-cell sequencing (PMID 28457750)
- TMEM176A: single-cell sequencing (PMID 28457750)
- MT1E: single-cell sequencing (PMID 28457750)
- CCND3: single-cell sequencing (PMID 28457750)
- RPS23: single-cell sequencing (PMID 28457750)
- C6orf62 (chromosome 6 open reading frame 62): single-cell sequencing (PMID 28457750)
- FBLN1: single-cell sequencing (PMID 28457750)
- SCARB2: single-cell sequencing (PMID 28457750)
- LEMD1: single-cell sequencing (PMID 28457750)
- ARHGDIB (Rho GDP dissociation inhibitor beta): single-cell sequencing (PMID 28457750)
- DIRAS3: single-cell sequencing (PMID 28457750)
- SNRPC: single-cell sequencing (PMID 28457750)
- WFDC2: single-cell sequencing (PMID 28457750)
- RPL8: single-cell sequencing (PMID 28457750)
- ATP1A1: single-cell sequencing (PMID 28457750)
- IFITM3: single-cell sequencing (PMID 28457750)
- MDK: single-cell sequencing (PMID 28457750)
- RAD51AP2: single-cell sequencing (PMID 28457750)
- RPS28: single-cell sequencing (PMID 28457750)
- MAGED2: single-cell sequencing (PMID 28457750)
- GGT5: single-cell sequencing (PMID 28457750)
- RPS27: single-cell sequencing (PMID 28457750)
- SCN9A: single-cell sequencing (PMID 28457750)
- GATM: single-cell sequencing (PMID 28457750)
- IFI16: single-cell sequencing (PMID 28457750)
- MEG3: single-cell sequencing (PMID 28457750)
- SYCP3 (synaptonemal complex protein 3): single-cell sequencing (PMID 28457750)
- HLA-DQB1: single-cell sequencing (PMID 28457750)
- PRKAR2B: single-cell sequencing (PMID 28457750)
- QPRT: single-cell sequencing (PMID 28457750)
- OBP2A: single-cell sequencing (PMID 28457750)
- LOC650226 (ankyrin repeat domain containing 26 pseudogene): single-cell sequencing (PMID 28457750)
- GPC3: single-cell sequencing (PMID 28457750)
- RPS11: single-cell sequencing (PMID 28457750)
- LOC728392: single-cell sequencing (PMID 28457750)
- CDCP1: single-cell sequencing (PMID 28457750)
- MT3 (metallothionein 3): single-cell sequencing (PMID 28457750)
- COL14A1: single-cell sequencing (PMID 28457750)
- TAGLN2: single-cell sequencing (PMID 28457750)
- PLAC1: single-cell sequencing (PMID 28457750)
- CALB2: single-cell sequencing (PMID 28457750)
- NFKBIA: single-cell sequencing (PMID 28457750)
- SCPEP1: single-cell sequencing (PMID 28457750)
- S100A9: single-cell sequencing (PMID 28457750)
- TSPAN7: single-cell sequencing (PMID 28457750)
- PPP4R2: single-cell sequencing (PMID 28457750)
- AK1: single-cell sequencing (PMID 28457750)
- EMILIN2: single-cell sequencing (PMID 28457750)
- NRK: single-cell sequencing (PMID 28457750)
- HIF3A: single-cell sequencing (PMID 28457750)
- GAPDH: single-cell sequencing (PMID 28457750)
- MLLT11: single-cell sequencing (PMID 28457750)
- SLC6A8: single-cell sequencing (PMID 28457750)
- RPS18P9: single-cell sequencing (PMID 28457750)
- PLEKHA4: single-cell sequencing (PMID 28457750)
- H1-3: reported as HIST1H1D; single-cell sequencing (PMID 28457750)
- DLK1: single-cell sequencing (PMID 28457750)
- IFITM1: single-cell sequencing (PMID 28457750)
- C7 (complement C7): single-cell sequencing (PMID 28457750)
- TMEM45A: single-cell sequencing (PMID 28457750)
- BEND5: single-cell sequencing (PMID 28457750)
